Organism: Homo sapiens
Source: miEAA, miRBase Seed family mature

microRNAs (1):
- hsa-miR-3189-3p

microRNA set: CCUUGGG
